Organism: Mus musculus
Source: miEAA, GO Annotations indirect mature

microRNAs (10):
- mmu-miR-19a-3p
- mmu-miR-26a-5p
- mmu-miR-183-5p
- mmu-miR-9-5p
- mmu-miR-181a-5p
- mmu-miR-136-5p
- mmu-miR-30e-5p
- mmu-miR-149-5p
- mmu-miR-340-5p
- mmu-miR-124-3p

microRNA set: embryonic retina morphogenesis in camera-type eye (GO:0060059)
